Organism: Homo sapiens
Source: MSigDB 2026.2.Hs, GO biological process

Members (9):
DNM3OS, HOTTIP, LIN28B, NEAT1, PNPT1, QKI, TENT2, ZC3H12A, ZSWIM8

Gene list: GOBP_REGULATION_OF_MIRNA_CATABOLIC_PROCESS
regulation of miRNA catabolic process
Exact source: GO:2000625
